papillary renal cell carcinoma
Homo sapiens, Harmonizome dataset DISEASES Text-mining Gene-Disease Association Evidence Scores

A renal cell carcinoma that is characterized by the development of multiple, bilateral papillary renal tumors. (Human Disease Ontology, DOID_4465)

Set type: disease
Association: gene-disease associations from automated text-mining of biomedical literature
Measurement: association by text-mining

Genes (81):
- AMACR (alpha-methylacyl-CoA racemase)
- PRCC (proline rich mitotic checkpoint control factor)
- KRT7 (keratin 7)
- TFE3 (transcription factor binding to IGHM enhancer 3)
- FH (fumarate hydratase)
- SCHIP1 (schwannomin interacting protein 1)
- MET (MET proto-oncogene, receptor tyrosine kinase)
- FBXO47 (F-box protein 47)
- CA9 (carbonic anhydrase 9)
- CDH16 (cadherin 16)
- LYPD1 (LY6/PLAUR domain containing 1)
- PAX8 (paired box 8)
- ELOA (elongin A)
- FLCN (folliculin)
- MAD2L2 (mitotic arrest deficient 2 like 2)
- WT1 (WT1 transcription factor)
- NAPSA (napsin A aspartic peptidase)
- PTEN (phosphatase and tensin homolog)
- TFEB (transcription factor EB)
- ASPSCR1 (ASPSCR1 tether for SLC2A4, UBX domain containing)
- BAMBI (BMP and activin membrane bound inhibitor)
- VIM (vimentin)
- TFEC (transcription factor EC)
- B3GAT1 (beta-1,3-glucuronyltransferase 1)
- NONO (non-POU domain containing octamer binding)
- PAX2 (paired box 2)
- HGF (hepatocyte growth factor)
- CDC73 (cell division cycle 73)
- VHL (von Hippel-Lindau tumor suppressor)
- C1orf174 (chromosome 1 open reading frame 174)
- STK10 (serine/threonine kinase 10)
- CLEC2A (C-type lectin domain family 2 member A)
- CPM (carboxypeptidase M)
- SLC34A2 (solute carrier family 34 member 2)
- MUC1 (mucin 1, cell surface associated)
- PLIN2 (perilipin 2)
- CDH1 (cadherin 1)
- RASSF1 (Ras association domain family member 1)
- ACAT1 (acetyl-CoA acetyltransferase 1)
- KEAP1 (kelch like ECH associated protein 1)
- S100A1 (S100 calcium binding protein A1)
- PDPN (podoplanin)
- SEPTIN2 (septin 2)
- VCL (vinculin)
- NNMT (nicotinamide N-methyltransferase)
- ELF3 (E74 like ETS transcription factor 3)
- ZNF135 (zinc finger protein 135)
- EGLN2 (egl-9 family hypoxia inducible factor 2)
- HIF1A (hypoxia inducible factor 1 subunit alpha)
- CUL3 (cullin 3)
- CLDN7 (claudin 7)
- AKR1B10 (aldo-keto reductase family 1 member B10)
- SLC2A1 (solute carrier family 2 member 1)
- BRAF (B-Raf proto-oncogene, serine/threonine kinase)
- SEPTIN5 (septin 5)
- PVALB (parvalbumin)
- ZNF77 (zinc finger protein 77)
- KRT20 (keratin 20)
- SRMS (src-related kinase lacking C-terminal regulatory tyrosine and N-terminal myristylation sites)
- CDR2 (cerebellar degeneration related protein 2)
- KRT8 (keratin 8)
- PGR (progesterone receptor)
- UBE2S (ubiquitin conjugating enzyme E2 S)
- MIR210 (microRNA 210)
- CXCL16 (C-X-C motif chemokine ligand 16)
- FUT4 (fucosyltransferase 4)
- FBXW7 (F-box and WD repeat domain containing 7)
- AQP3 (aquaporin 3 (Gill blood group))
- RBPJ (recombination signal binding protein for immunoglobulin kappa J region)
- MN1 (MN1 proto-oncogene, transcriptional regulator)
- HAVCR1 (hepatitis A virus cellular receptor 1)
- RET (ret proto-oncogene)
- CD82 (CD82 molecule)
- CALCA (calcitonin related polypeptide alpha)
- AQP1 (aquaporin 1 (Colton blood group))
- HBA1 (hemoglobin subunit alpha 1)
- MMP11 (matrix metallopeptidase 11)
- TP53 (tumor protein p53)
- IL2 (interleukin 2)
- HBA2 (hemoglobin subunit alpha 2)
- NCAM1 (neural cell adhesion molecule 1)
